Organism: Xenopus tropicalis
Source: Alliance of Genome Resources disease annotations
Evidence codes: IEA electronic annotation

Associated genes (1):
- kif1a (kinesin family member 1A): implicated via orthology, IEA based on KIF1A (Hsa), Kif1a (Mmu)

Disease: hereditary spastic paraplegia 30
A hereditary spastic paraplegia that has material basis in mutation in the KIF1A gene on chromosome 2q37.
Identifier: DOID:0110781
Synonyms: autosomal spastic paraplegia type 30; SPG30
Parent terms: is a autosomal genetic disease; is a hereditary spastic paraplegia
Child terms with annotated genes: hereditary spastic paraplegia 30B (1); hereditary spastic paraplegia 30A (1)
